Compounds and their targets, Probes & Drugs
Organism: Homo sapiens

compound 1a [WO2021204952A1]: ATP4 (biochemical pActivity 7.72)
PA92: ATP4 (biochemical pActivity 7.74)
DISUPRAZOLE: ATP4A (biochemical pActivity 4.7); ATP4B (biochemical pActivity 4.7)
SKF-96067: ATP4A (biochemical pActivity 4.75); ATP4B (biochemical pActivity 4.75)
SK&F-97574: ATP4A (biochemical pActivity 5.62); ATP4B (biochemical pActivity 5.62)
NC-1300: ATP4A (biochemical pActivity 6.16); ATP4B (biochemical pActivity 6.16)
PD218995: ATP4A (biochemical pActivity 6.22); ATP4B (biochemical pActivity 6.22)
ESOMEPRAZOLE SODIUM: ATP4A (inhibitor; drug target); ATP4B (inhibitor; drug target)
ILAPRAZOLE: ATP4A (inhibitor; drug target); ATP4B (inhibitor; drug target)
Fexuprazan: ATP4A (inhibitor; drug target); ATP4B (inhibitor; drug target)
PUMAPRAZOLE: ATP4A (modulator); ATP4B (modulator)
vonoprazan: ATP4A (modulator; biochemical pActivity 7.66); ATP4B (inhibitor; drug target)
SORAPRAZAN: ATP4B (modulator); ATP4A (modulator)
APOPTOLIDIN: ATP5F1B (inhibitor; biochemical pActivity 7.0; cellular pActivity 8.3)
Ammocidin-A: ATP5F1B (inhibitor; biochemical pActivity 7.7; cellular pActivity 8.77)
BAFILOMYCIN B1: ATP6V1A (inhibitor)
GSK635416A: ATR (biochemical pActivity 5.0)
SCHISANDRIN B: ATR (biochemical pActivity 5.14; cellular pActivity 5.14); KMT2A (biochemical pActivity 5.3); MEN1 (biochemical pActivity 5.3)
PD217537: ATR (biochemical pActivity 5.15)
Gartisertib: ATR (biochemical pActivity 6.8); ATRIP (biochemical pActivity 6.8)
AZD 6738: ATR (biochemical pActivity 7.14; cellular pActivity 6.62)
AZD6738: ATR (biochemical pActivity 7.23)
AZD6738: ATR (biochemical pActivity 7.76); TAF1 (biochemical pActivity 6.37)
AZD6738: ATR (biochemical pActivity 7.84)
PD082957: ATR (biochemical pActivity 8.07; cellular pActivity 6.38); PRKDC (biochemical pActivity 8.22)
BAY1895344: ATR (biochemical pActivity 8.14)
ATR-IN-4: ATR (biochemical pActivity 8.4)
Ceralasertib: ATR (inhibitor)
camonsertib: ATR (inhibitor; biochemical pActivity 10.66)
tuvusertib: ATR (inhibitor; biochemical pActivity 7.0)
Ceralasertib: ATR (inhibitor; biochemical pActivity 9.0; cellular pActivity 7.12)
AUREOBASIDIN A: AUR1 (biochemical pActivity 9.7); ABCB1 (cellular pActivity 5.64)
BASIFUNGIN: AUR1 (inhibitor)
SK5527: AURKA (binding agent; biochemical pActivity 8.2); CRBN (binding agent; biochemical pActivity 5.95)
PD243089: AURKA (biochemical pActivity 4.84)
PD081514: AURKA (biochemical pActivity 4.9); AURKB (biochemical pActivity 7.92)
PD083013: AURKA (biochemical pActivity 4.9); AURKB (biochemical pActivity 7.92)
PD081085: AURKA (biochemical pActivity 4.9); CDK8 (biochemical pActivity 5.4); AURKB (biochemical pActivity 7.3)
PD243697: AURKA (biochemical pActivity 4.91)
PD083234: AURKA (biochemical pActivity 4.91); AURKB (biochemical pActivity 7.39)
